# ZNF114 (zinc finger protein 114)

Organism: Homo sapiens
Source: ChEA3 tissue library, all tissues
Content: genes co-expressed with the factor in samples of this tissue

Co-expressed genes (300):
RP4-775C13.1, DKKL1, LAGE3P1, RP11-478C6.5, ZNF602P, VAX2, ENOX2, KIRREL2, CNGB1, PABPC1P8, EBF2, DHH, AC093166.1, CTD-2587H24.1, RPL34P34, H2AZP3, ERICH6, GMFB, FNDC5, ZEB1, BBOF1, TTLL2, RPS15P9, AC004953.1, MTND4LP1,
ZNF20, SFT2D3, RPS2P35, TDRP, TAF9BP1, CMKLR2, AP000797.1, TMSB10P2, RP5-837I24.5, C9orf85, U47924.6, HMGN2P46, EPHA8, SERF1B, CTC-479C5.11, SNRPCP13, TAC3, IFT81, RP11-573G6.2, TUBB4BP3, FGF23, RP11-270C12.3, TMEM200B, HSD11B1L, RP11-147K6.1,
PNISR, BARHL2, RP1-159A19.3, GPN2, GALK2, RP11-458F8.3, RPL6P27, TPT1P2, FIMP1, ZFR2, MYO10, CTD-2651B20.2, CLYBL, AC012671.2, FABP5P2, BSN, ERC2, AC105052.1, AC133141.1, RP3-445O10.1, SPINK9, HMGB1P11, CTB-159G17.3, PCDHB16, C2CD4C,
RPL7P9, CCDC154, RP11-94D20.1, RPL23AP71, RP11-277B15.1, RPL19P11, AC017078.1, TTC9B, GPHRA, KLHDC8B, LIN28B, NPAP1P3, RPL4P5, RP11-269M20.1, RPL6P12, NEIL2, AC006335.11, MCPH1, RP11-63P12.2, ACOT11, RP3-522P13.1, RP11-55K22.2, RP11-61F5.1, RAD51L3-RFFL, RP5-882O7.4,
RP11-1072C15.1, ARVCF, TCP10L, RPL7AP38, RPL36AP6, GRK7, DCDC1, IDI2, RPL21P133, MMAB, MYO16, RPL17P11, AC104076.2, RFT1, KRTAP9-6, KB-1090H4.2, CACNA2D3, RP11-403P14.1, AC068724.1, RPL17P37, CAMKV, GTF2IRD2, AC005017.2, ANKRD11, MTCO2P2,
RPS24P13, GRAMD4P3, TSEN2, MRPS6, RPS12P2, RP11-416L21.1, TMEM191C, MAP1B, RP11-454F8.2, RP1-6P5.2, RBM8B, PPIAL4D, STK33P1, RPS27P23, NTHL1, RP11-107F6.4, FMO9P, AC004129.9, RPSAP10, ZNF414, RPS3AP30, RP5-890O15.3, ATP5MK, CTB-1048E9.7, RP11-158M2.6,
NDUFA6, DLEU1, LRTOMT, AC073476.1, RP13-258O15.1, RPL5P27, RP1-15D7.1, AC098614.1, RP11-299L17.1, SRSF8, RPL23AP8, PRR19, ZKSCAN3, RP11-115L11.1, RPL3P11, AC074019.2, SAG, RP3-399J4.4, MRPL57, AL353898.1, H3P12, RPL35AP26, BPHL, RPL5P25, ST20,
CTD-2547L16.3, TUNAR, RPL23AP11, AP006285.1, AP006285.2, HDAC2, RP11-356O24.1, RPAIN, RP11-175B9.3, HNRNPA3P1, ANKRD36B, UBIAD1, RPL9P28, RPL31P59, RPL35P4, PRKCG, RP11-8J23.1, PODNL1, SETD6, KCNN1, INSL6, ZDHHC24, GAREM2, ZNF302, PPIAP3,
LRTM1, ABHD5, BNIP3P28, TCF23, HOGA1, FRMPD1, MRPL13, CPT1C, RPL10AP3, ZNF18, RP11-83M16.1, RP11-393N4.2, PHAX, TMEM158, RPS17P5, PCDHB10, AL022237.3, CATSPER2, TUBAP2, AC098831.4, RPS15AP11, ZNF385C, C5AR2, NKAIN4, AP001052.1,
RP11-467I20.3, ASMTL, KCTD19, RPL7AP28, ATF4P4, TMEM169, AC009060.2, RP11-494M8.1, ETV2, IFT22, RPS24P17, RP1-223H12.5, RP11-195C7.2, ZBTB46, HNRNPA3P13, PROSER2, IZUMO2, SPAG11A, RP11-445P17.5, AC006445.7, CTD-2302E22.1, ZNF90P3, RP11-381O7.3, AC093716.1, HMGB1P9,
AF111168.1, RABL2A, RP11-507E23.1, AC011380.8, RP11-283C24.2, ATP5MC1P7, TRIM73, OTX1, NDUFB8, RPL13P, AC013429.4, RPL31P15, IFT43, TMPRSS11BNL, RP11-463H24.1, RP11-624L12.1, RP11-480N24.4, ZNF775, TSPAN10, RP11-583F2.1, RP11-522B15.1, BBS4, RFX8, CREG2, RP11-432F4.2,
ADCY2, RPL5P15, CUTA, INO80C, CMB9-22P13.1, WDR86, CTD-2554C21.2, PI4KAP2, EEF1GP4, SPATA31A7, RP11-451M19.2, FBXL18, MBD5, TRPV1, C6orf132, QRSL1, CLRN1, AC025750.7, AC009362.2, RPL36AP33, CCT5P1, SH2D3A, RP11-546B8.1, ALPP, GNRHR2
